LMNB1
Homo sapiens, Harmonizome dataset Pathway Commons Protein-Protein Interactions

lamin B1. The nuclear lamina consists of a two-dimensional matrix of proteins located next to the inner nuclear membrane. The lamin family of proteins make up the matrix and are highly conserved in evolution. During mitosis, the lamina matrix is reversibly disassembled as the lamin proteins are phosphorylated. Lamin proteins are thought to be involved in nuclear stability, chromatin structure and gene expression. Vertebrate lamins consist of two types, A and B. This gene encodes one of the two B type proteins, B1. Alternative splicing results in transcript variants and a duplication of this gene is associated with autosomal dominant adult-onset leukodystrophy (ADLD). [provided by RefSeq, Oct 2010] (NCBI Entrez Gene Database, 4001)

Link: http://www.ncbi.nlm.nih.gov/gene/4001
Set type: interacting protein
Association: protein-protein associations from low-throughput or high-throughput protein-protein interaction data
Measurement: association by data aggregation

Genes (808):
AARS1, ABCE1, ABCG8, ABLIM3, ACAT1, ACIN1, ACO2, ACP1, ACSL3, ACSL4, ACSM3, ACTC1, ACTN4, ACTR10, ACTR1A, ACTR1B, ACTR2, ACTR3, ADAMTSL4, ADD3, ADRB2, AFDN, AGFG1, AHNAK, AIFM1,
AIMP2, AIRE, AK2, AKR7A2, ALDH18A1, ALG3, ALK, ANKHD1, ANKRD17, ANXA1, ANXA2, AP2A1, AP2B1, AP2M1, AP2S1, APOE, APRT, ARF5, ARHGAP9, ARHGEF6, ARHGEF7, ARL2, ARPC3, ARPC4, ASF1A,
ASNS, ATAD3A, ATF4, ATG12, ATM, ATP5F1A, ATP5F1B, ATP5ME, ATP5PO, ATXN2L, BCAR3, BCL2, BCLAF1, BID, BLVRB, BOLA2, BUB1, BUB1B, BUB3, BUD13, BYSL, C1QBP, CABIN1, CACYBP, CAD,
CAMK2G, CAND1, CAPN1, CAPNS1, CAPRIN1, CAPZB, CASP2, CASP3, CASP6, CBL, CBX3, CCAR1, CCN1, CCNB1, CCT2, CCT3, CCT4, CCT6A, CCT7, CCT8, CD2AP, CDC37, CDK1, CDK13, CENPF,
CFL1, CHCHD3, CHD4, CHD6, CHMP2A, CHMP4B, CILK1, CIRBP, CLIC1, CLTA, CLTC, CNBP, CNOT1, COASY, COPA, CORO1C, CPSF7, CRKL, CSE1L, CSNK1A1, CSNK2B, CTNNA1, CTNNB1, CTNND1, CTSD,
CTSH, CTTN, CUL4A, CYCS, DARS1, DAZAP1, DBN1, DCAF6, DCAF8, DCTN2, DCTN3, DDB1, DDOST, DDX1, DDX17, DDX18, DDX21, DDX39B, DDX3X, DDX42, DDX5, DDX51, DDX6, DECR1, DFFA,
DGKZ, DHX16, DHX30, DIAPH1, DIMT1, DKC1, DNAJC7, DNM2, DNMT1, DRG1, DSN1, DTX3L, DYNC1H1, DYRK1B, EBNA1BP2, EDC4, EED, EEF1B2, EEF1D, EEF1E1, EEF2, EFTUD2, EGF, EIF2S1, EIF3A,
EIF3B, EIF3C, EIF3D, EIF3E, EIF3I, EIF3K, EIF3L, EIF4A1, EIF4A3, EIF4B, EIF4E, EIF4G1, EIF4G2, EIF4H, EIF6, ELAVL1, EMD, ENO1, EPHA1, EPHB3, EPN1, EPRS1, EPS15, EPS15L1, ERLIN1,
ESD, ESYT1, ETF1, EXOSC9, FARSB, FASN, FBL, FBXO6, FERMT3, FIP1L1, FKBP4, FLNA, FLNC, FLOT1, FN1, FN3K, FSCN1, FUBP1, FUBP3, FUS, G3BP1, GAK, GALK1, GANAB, GAPDH,
GART, GCN1, GEMIN5, GFPT1, GIT2, GLRX3, GMPS, GNAI3, GNB1L, GOLGA7, GP1BB, GRB2, GSTK1, GSTP1, GTF2B, GTF3C2, GZMA, GZMB, H1-0, H1-1, H1-10, H1-2, H1-3, H1-4, H1-5,
H2AC6, H2BC13, H2BC17, H3-4, H4C6, HACD3, HADHA, HBA2, HBE1, HBG1, HBG2, HBZ, HEATR1, HECW2, HIP1, HIP1R, HIRA, HK2, HLA-B, HMGA1, HMGA2, HMGB1, HMGB2, HNRNPA0, HNRNPA1,
HNRNPA2B1, HNRNPA3, HNRNPAB, HNRNPC, HNRNPD, HNRNPDL, HNRNPF, HNRNPH1, HNRNPH3, HNRNPK, HNRNPL, HNRNPM, HNRNPR, HNRNPU, HP1BP3, HSD17B10, HSP90AA1, HSP90AB1, HSPA1B, HSPA5, HSPA8, HSPA9, HSPB1, HSPD1, HSPE1,
IARS1, IGF2BP1, IGF2BP2, IGF2R, IGHG1, ILF2, ILF3, IMMT, INPPL1, INSL6, IPO5, IPO7, IQGAP1, IQSEC1, IRF7, IRS4, IST1, ITCH, ITGA4, ITGA5, ITGB1, ITK, ITPR3, ITSN2, JAK2,
JAK3, JCAD, JUP, KHSRP, KIDINS220, KIF2C, KIF5B, KLC2, KPNA2, KPNB1, KRT1, KRT10, KRT16, KRT18, KRT19, KRT2, KRT6A, KRT74, KRT8, LAD1, LARP1, LARP7, LARS1, LBR, LDHA,
LDHB, LGALS1, LIMA1, LMNA, LMNB2, LONP1, LRPPRC, LRRC59, LRRK2, LSM3, LSR, LYN, LYPLA1, LZTS2, MACF1, MACROD1, MACROH2A1, MAGT1, MAP2K4, MAP2K7, MAP3K1, MAP3K5, MAP4, MAPK1, MAPK8IP3,
MARK1, MARS1, MARVELD2, MATR3, MBIP, MBNL1, MCM10, MCM2, MCM3, MCM4, MCM5, MCM6, MCM7, MDH2, MDM2, MDN1, MELK, MEMO1, MEP1B, MIF, MIOS, MIS12, MKI67, MRPL19, MRPS23,
MRTO4, MSH2, MSH6, MSN, MTHFD1, MTIF2, MTREX, MYBBP1A, MYH10, MYH9, MYL4, MYL6, MYLK, MYO18A, MYO1C, NAA15, NAA38, NACA, NAP1L4, NAPA, NASP, NAT10, NCAPH, NCSTN, NDC80,
NDEL1, NDUFA2, NDUFS1, NDUFS3, NONO, NOP2, NOP56, NPM1, NQO1, NSD2, NSL1, NSUN2, NTPCR, NUCLEOLIN, NUDC, NUDT21, NUF2, NUMA1, NUP153, NUP155, NUP188, NUP205, NUP210, NUP214, NUP50,
NUP62, NUP88, NUP93, PABPC1, PABPC4, PAFAH1B3, PAICS, PARP1, PASK, PCBP1, PCBP2, PCGF2, PCM1, PCMT1, PCNA, PDCD10, PDCD6IP, PDHA1, PDLIM5, PDX1, PES1, PFDN2, PFKP, PFN1, PGAM5,
PHB2, PHF5A, PHGDH, PI4KA, PIAS2, PICALM, PIK3R2, PIN1, PKM, PKP2, PKP3, PLCB2, PLCG1, PLEC, PMF1, PML, PMVK, PNP, POLR2A, POLR2B, POU2F1, PPA1, PPAN, PPIA, PPID,
PPIH, PPIL1, PPP1CA, PPP1CB, PPP1CC, PPP1R12A, PPP2R1A, PPP2R5E, PPT1, PRDX2, PRDX3, PRDX6, PRKCA, PRKCB, PRKCD, PRKDC, PRKN, PRMT1, PRMT5, PRPF3, PRPF8, PRPH, PRRC2C, PSMA1, PSMA3,
PSMA4, PSMA5, PSMA6, PSMA7, PSMB1, PSMB2, PSMB6, PSMC5, PSMC6, PSMD11, PSMD12, PSMD13, PSMD2, PSMD3, PSMD9, PSME3, PTBP1, PTGES3, PTPN11, PTPN23, PTPRK, PUM1, PYCR1, QARS, QKI,
RAB10, RAB35, RAB5C, RAC1, RAC2, RACK1, RAD17, RAD21, RALY, RAN, RANBP1, RANBP2, RANBP9, RAP1B, RAP2B, RARS1, RAVER1, RBBP4, RBBP6, RBBP7, RBM14, RBM3, RBM39, RBM4, RBMX,
RCC1, RCC2, RCN1, RFC4, RGS7, RIF1, RNF13, RPA1, RPL10, RPL10A, RPL11, RPL12, RPL13, RPL13A, RPL14, RPL15, RPL17, RPL18, RPL18A, RPL19, RPL21, RPL22, RPL23A, RPL26, RPL27A,
RPL28, RPL3, RPL30, RPL31, RPL32, RPL35, RPL36, RPL38, RPL4, RPL5, RPL6, RPL7, RPL7A, RPL8, RPLP0, RPS10, RPS11, RPS13, RPS14, RPS15A, RPS16, RPS18, RPS19, RPS2, RPS20,
RPS21, RPS23, RPS24, RPS25, RPS26, RPS27, RPS28, RPS3, RPS3A, RPS4X, RPS5, RPS6, RPS7, RPS8, RPS9, RPSA, RRBP1, RSL1D1, RSRC2, RTCA, RUVBL2, S100A7, S100A8, SAFB, SAFB2,
SAR1B, SARS1, SART3, SCAP, SCRIB, SDAD1, SDCBP, SDHA, SDHB, SEC24C, SEC31A, SEC61B, SEPTIN7, SERPINA3, SF1, SF3B3, SFPQ, SH3GL3, SIPA1L1, SLC25A5, SLC2A1, SLIRP, SMARCA4, SMARCA5, SMARCAD1,
SMC1A, SMC3, SMC4, SMC6, SMCHD1, SNAI1, SNAP29, SND1, SNRNP200, SNRNP70, SNRPA1, SNRPB, SNRPD1, SNRPD2, SNRPD3, SNRPF, SNTB2, SNU13, SNW1, SNX3, SOCS1, SOCS5, SPART, SPC24, SPC25,
SPRTN, SPTAN1, SPTBN1, SRM, SRP14, SRP9, SRSF1, SRSF2, SRSF3, SRSF6, SRSF9, SSRP1, ST6GAL2, STAT3, STAT5B, STMN1, STOM, STON2, STT3B, SUMO2, SUMO3, SUMO4, SUPT16H, SYK, SYNCRIP,
TAGLN2, TARDBP, TARS1, TBC1D15, TCERG1, TCP1, TFAM, TFRC, THRAP3, TIA1, TIAL1, TLN1, TMPO, TNPO1, TOMM34, TOP1, TOP2A, TOR1AIP1, TP53BP1, TPR, TRAP1, TRIM28, TRIM5, TTBK2, TTC7A,
TTC9C, TTLL12, TUBB, TUBB4B, TUBB6, TXN, U2AF2, UBAP2L, UBASH3A, UBB, UBC, UBE2M, UBE2NL, UBL5, UBN1, UBR4, UCK2, UPF1, URB2, USP39, UTP18, VAMP8, VAPA, VARS1, VASP,
VCAM1, VCL, VCP, VDAC1, VDAC2, VIM, VTA1, WDR36, WDR43, WWP1, XPO1, XPO5, XPOT, XRCC5, XRCC6, XRN2, YARS1, YBX1, YES1, YTHDF2, YWHAB, YWHAE, YWHAG, YWHAH, YWHAQ,
YWHAZ, YY1, ZC3H18, ZNF185, ZRANB2, ZWINT, ZYX, ZZEF1
